Organism: Xenopus tropicalis
Source: Gene Ontology annotations
Aspect: molecular function
Evidence codes: IBA biological aspect of ancestor; IEA electronic annotation; ISS sequence or structural similarity

Genes annotated directly (7):
- ppp1r14b: enables, IEA
- ensa (endosulfine alpha): enables, ISS
- uri1 (URI1 prefoldin-like chaperone): enables, IBA
- tesc (tescalcin): enables, ISS; IBA
- arpp19 (cAMP regulated phosphoprotein 19kDa): enables, ISS
- anp32e (acidic nuclear phosphoprotein 32 family member E): enables, IBA
- ppp1r14c: enables, IEA

Further genes annotated to more specific terms (16):
ppp1r2, phactr2, phactr3, phactr1, styxl1, pabir2, ppp1r26, ppp1r1c, ppp1r11, ppp1r14d, ppp1r1b, ppp1r8, ppp1r17, ppp1r14a, pabir3, ppp1r1a

GO term: phosphatase inhibitor activity
Binds to and stops, prevents or reduces the activity of a phosphatase.
Identifier: GO:0019212
Parent terms: is a enzyme inhibitor activity; is a phosphatase regulator activity
Child terms with annotated genes: pseudophosphatase activity (1); protein phosphatase inhibitor activity (17)
